# B3GNT4

Organism: Homo sapiens
Source: Harmonizome dataset Pathway Commons Protein-Protein Interactions
Set type: interacting protein
Association: protein-protein associations from low-throughput or high-throughput protein-protein interaction data
Measurement: association by data aggregation

UDP-GlcNAc:betaGal beta-1,3-N-acetylglucosaminyltransferase 4. This gene encodes a member of the beta-1,3-N-acetylglucosaminyltransferase protein family. The encoded enzyme is involved in the biosynthesis of poly-N-acetyllactosamine chains and prefers lacto-N-neotetraose as a substrate. It is a type II transmembrane protein. [provided by RefSeq, Jul 2008] (NCBI Entrez Gene Database, 79369)

Genes (28):
ACAN, MUC6, MUC20, GOLM1, MUC3B, MUC17, MUC15, MUC2, MUCL1, PRELP, FMOD, MUC5B, MUC4, LUM, NRF1, MUC16, KERA, MUC19, CUL4B, OMD, MUC5AC, OGN, MUC13, MUC7, MUC1,
MUC12, MUC21, MUC3A

Link: http://www.ncbi.nlm.nih.gov/gene/79369
